Organism: Homo sapiens
Source: Harmonizome dataset InterPro Predicted Protein Domain Annotations
Set type: protein domain
Association: protein-protein domain associations by sequence similarity to domain signatures
Measurement: association by computational motif search

Genes (54):
- ATF2 (activating transcription factor 2)
- NFE2L2 (NFE2 like bZIP transcription factor 2)
- BACH2 (BACH transcriptional regulator 2)
- JUND (JunD proto-oncogene, AP-1 transcription factor subunit)
- MAFA (MAF bZIP transcription factor A)
- ATF6B (activating transcription factor 6 beta)
- ATF6 (activating transcription factor 6)
- NRL (neural retina leucine zipper)
- CEBPG (CCAAT enhancer binding protein gamma)
- ATF1 (activating transcription factor 1)
- CREB3L3 (cAMP responsive element binding protein 3 like 3)
- MAFG (MAF bZIP transcription factor G)
- NFE2 (nuclear factor, erythroid 2)
- ATF5 (activating transcription factor 5)
- CEBPE (CCAAT enhancer binding protein epsilon)
- CREB3L4 (cAMP responsive element binding protein 3 like 4)
- BATF2 (basic leucine zipper ATF-like transcription factor 2)
- MAF (MAF bZIP transcription factor)
- MAFF (MAF bZIP transcription factor F)
- DBP (D-box binding PAR bZIP transcription factor)
- CEBPB (CCAAT enhancer binding protein beta)
- CREBL2 (cAMP responsive element binding protein like 2)
- ATF7 (activating transcription factor 7)
- BACH1 (BTB domain and CNC homolog 1)
- DDIT3 (DNA damage inducible transcript 3)
- XBP1 (X-box binding protein 1)
- ATF3 (activating transcription factor 3)
- CREBZF (CREB/ATF bZIP transcription factor)
- CREB1 (cAMP responsive element binding protein 1)
- JUNB (JunB proto-oncogene, AP-1 transcription factor subunit)
- MAFK (MAF bZIP transcription factor K)
- CREB5 (cAMP responsive element binding protein 5)
- BATF (basic leucine zipper ATF-like transcription factor)
- MAFB (MAF bZIP transcription factor B)
- NFIL3 (nuclear factor, interleukin 3 regulated)
- FOS (Fos proto-oncogene, AP-1 transcription factor subunit)
- TEF (TEF transcription factor, PAR bZIP family member)
- ATF4 (activating transcription factor 4)
- JUN (Jun proto-oncogene, AP-1 transcription factor subunit)
- NFE2L1 (NFE2 like bZIP transcription factor 1)
- FOSL1 (FOS like 1, AP-1 transcription factor subunit)
- CEBPD (CCAAT enhancer binding protein delta)
- HLF (HLF transcription factor, PAR bZIP family member)
- FOSL2 (FOS like 2, AP-1 transcription factor subunit)
- CREB3 (cAMP responsive element binding protein 3)
- CREBRF (CREB3 regulatory factor)
- CREB3L1 (cAMP responsive element binding protein 3 like 1)
- CREB3L2 (cAMP responsive element binding protein 3 like 2)
- JDP2 (Jun dimerization protein 2)
- CEBPA (CCAAT enhancer binding protein alpha)
- BATF3 (basic leucine zipper ATF-like transcription factor 3)
- CREM (cAMP responsive element modulator)
- FOSB (FosB proto-oncogene, AP-1 transcription factor subunit)
- NFE2L3 (NFE2 like bZIP transcription factor 3)

Gene list: Basic-leucine zipper domain
Link: https://www.ebi.ac.uk/interpro/entry/IPR004827
